resistance to antimycin A
Schizosaccharomyces pombe, PomBase single-locus phenotype annotations

An increased chemical resistance phenotype observed in the vegetative growth phase of the life cycle in which cells grow in the presence of a higher concentration of antimycin than normal.

Identifier: FYPO:0000441
Synonyms: resistance to antimycin A during vegetative growth; resistant to antimycin A
Parent terms: is a increased resistance to chemical during vegetative growth

Genes whose perturbation gives this phenotype (59):
- adh1 (alcohol dehydrogenase Adh1): adh1delta (deletion, cell viability assay) PMID:34984977
- aut12 (autophagy associated protein Aut12): mon1delta (deletion, cell viability assay) PMID:34984977
- bot1 (mitochondrial ribosomal protein subunit S45): bot1delta (deletion, cell viability assay) PMID:34984977
- cob1 (cytochrome b, Cob1 (predicted)): cob1-anaR-X39 (nucleotide_mutation, Not assayed or wild type, cell growth assay) PMID:3169239
- dad2 (DASH complex subunit Dad2): dad2delta (deletion, cell viability assay) PMID:34984977
- dbl2 (DNA recombination protein Dbl2): dbl2delta (deletion, cell viability assay) PMID:34984977
- dpe1 (dipeptidyl peptidase): dpe1delta (deletion, cell viability assay) PMID:34984977
- dri1 (RNA-binding protein involved in heterochromatin assembly Dri1): dri1delta (deletion, cell viability assay) PMID:34984977
- elp1 (elongator subunit Iki3): elp1delta (deletion, cell viability assay) PMID:34984977
- elp3 (elongator complex histone acetyltransferase subunit Elp3): elp3delta (deletion, cell viability assay) PMID:34984977
- elp6 (elongator complex subunit Elp6): elp6delta (deletion, cell viability assay) PMID:34984977
- erm1 (metallopeptidase 1): erm1delta (deletion, cell viability assay) PMID:34984977
- fsh2 (serine hydrolase-like protein): fsh2delta (deletion, cell viability assay) PMID:34984977
- git3 (G-protein-coupled receptor Git3): git3delta (deletion, cell viability assay) PMID:34984977; git3delta (deletion, Other) PMID:19266076
- gpd1 (glycerol-3-phosphate dehydrogenase Gpd1): gpd1delta (deletion, cell viability assay) PMID:34984977
- gpd2 (glycerol-3-phosphate dehydrogenase Gpd2): gpd2delta (deletion, cell viability assay) PMID:34984977
- int6 (translation initiation factor): int6delta (deletion, cell viability assay) PMID:34984977
- kgd1 (alpha-ketoglutarate dehydrogenase): kgd1delta (deletion, cell viability assay) PMID:34984977
- lcf1 (long-chain-fatty-acid-CoA ligase Lcf1): lcf1delta (deletion, cell viability assay) PMID:34984977
- moc3 (DNA-binding transcription factor Moc3): moc3delta (deletion, cell growth assay) PMID:34984977
- moe1 (translation initiation factor eIF3d): moe1delta (deletion, cell viability assay) PMID:34984977
- mrpl1 (mitochondrial 54S ribosomal protein uL1m): mrpl1delta (deletion, cell viability assay) PMID:34984977
- ncRNA.1343 (ncRNA): ncRNA-1343delta (deletion, cell viability assay) PMID:34984977
- par1 (serine/threonine protein phosphatase PP2A regulatory subunit B-56 Par1): par1delta (deletion, cell viability assay) PMID:34984977
- pef1 (cyclin-dependent protein kinase Pho85/PhoA-like Pef1): pef1delta (deletion, cell viability assay) PMID:34984977
- pfl8 (glycoprotein): pfl8delta (deletion, cell viability assay) PMID:34984977
- php5 (CCAAT-binding factor complex histone fold subunit Php5): php5delta (deletion, cell viability assay) PMID:34984977
- pka1 (cAMP-dependent protein kinase catalytic subunit Pka1): pka1delta (deletion, cell viability assay) PMID:34984977
- ppr1 (PPR repeat-containing protein Ppr1): ppr1delta (deletion, cell growth assay) PMID:21727087
- ppr5 (PPR repeat-containing protein Ppr5): ppr5delta (deletion, cell growth assay) PMID:21727087
- ppr6 (PPR-repeat protein ppr6): ppr6delta (deletion, cell growth assay) PMID:22349564
- pyk1 (pyruvate kinase): pyk1-T343A (amino_acid_mutation, Not assayed or wild type, cell growth assay) PMID:32319721
- rpl3202 (60S ribosomal protein eL32): rpl3202delta (deletion, cell viability assay) PMID:34984977
- rps1502 (40S ribosomal protein uS19): rps1502delta (deletion, cell viability assay) PMID:34984977
- rps2402 (40S ribosomal protein eS24): rps2402delta (deletion, cell viability assay) PMID:34984977
- rsv2 (DNA-binding transcription factor Rsv2): rsv2delta (deletion, cell viability assay) PMID:34984977
- set9 (histone lysine H4-K20 methyltransferase Set9): set9delta (deletion, cell viability assay) PMID:34984977
- shd1 (Sla1 family protein Shd1): shd1delta (deletion, cell viability assay) PMID:34984977
- SPNCRNA.4472: SPNCRNA.4472delta (deletion, cell growth assay) PMID:34984977
- SPNCRNA.6379: SPNCRNA.6379delta (deletion, cell growth assay) PMID:34984977
- SPNCRNA.7507: SPNCRNA.7507delta (deletion, cell growth assay) PMID:34984977
- SPOM_SPAC1071.09C (putative DNAJC9 family protein): djc9delta (deletion, cell viability assay) PMID:34984977
- SPOM_SPAC19B12.07C (zinc finger protein): SPAC19B12.07cdelta (deletion, cell growth assay) PMID:34984977
- SPOM_SPAC227.17C (uncharacterized protein): rea1delta (deletion, cell viability assay) PMID:34984977
- SPOM_SPAC23D3.03C (GTPase-activating protein): SPAC23D3.03cdelta (deletion, cell viability assay) PMID:34984977
- SPOM_SPAC27E2.03C (Obg-like ATPase): ola1delta (deletion, cell viability assay) PMID:34984977
- SPOM_SPAC2F3.18C (ribonuclease kappa-like protein): SPAC2F3.18cdelta (deletion, cell viability assay) PMID:34984977
- SPOM_SPAP27G11.12 (uncharacterized protein): hid3delta (deletion, cell viability assay) PMID:34984977
- SPOM_SPBC18E5.10 (Fe-sulfur cluster assembly protein): SPBC18E5.10delta (deletion, cell viability assay) PMID:34984977
- SPOM_SPBP8B7.31 (acid phosphatase): SPBP8B7.31delta (deletion, cell viability assay) PMID:34984977
- SPOM_SPNCRNA.175 (ncRNA): SPNCRNA.175+ (wild_type, Overexpression, cell growth assay) PMID:34984977
- SPOM_SPNCRNA.989 (ncRNA): SPNCRNA.989delta (deletion, cell viability assay) PMID:34984977
- SPOM_SPNCRNA.993 (ncRNA): SPNCRNA.993delta (deletion, cell growth assay) PMID:34984977
- tif308 (translation initiation factor eIF3h (p40)): tif308delta (deletion, cell viability assay) PMID:34984977
- tif310 (translation initiation factor eIF3j (p35)): tif310delta (deletion, cell viability assay) PMID:34984977
- tor1 (TORC2 serine/threonine protein kinase Tor1): tor1delta (deletion, cell viability assay) PMID:34984977
- tpp1 (trehalose-6-phosphate phosphatase Tpp1): tpp1delta (deletion, cell viability assay) PMID:34984977
- var1 (mitochondrial ribosomal small subunit Var1): urfa-anaR-6 (partial_amino_acid_deletion, Not assayed or wild type, cell growth assay) PMID:2065367
- wis1 (mitogen-activated protein kinase kinase Wis1): wis1delta (deletion, cell viability assay) PMID:34984977
